Organism: Homo sapiens
Source: DSigDB
Evidence: kinase inhibitor profiling, MRC panel

Targets (12):
- LCK (LCK proto-oncogene, Src family tyrosine kinase): 6.0% of control activity at 1.00uM; 2.0% of control activity at 10.00uM
- CSNK1D (casein kinase 1 delta): 14.0% of control activity at 10.00uM
- EPHB2 (EPH receptor B2): 10.0% of control activity at 1.00uM; 10.0% of control activity at 10.00uM
- EPHA4 (EPH receptor A4): 13.0% of control activity at 1.00uM; 7.0% of control activity at 10.00uM
- CSK (C-terminal Src kinase): 6.0% of control activity at 10.00uM
- SRC (SRC proto-oncogene, non-receptor tyrosine kinase): 8.0% of control activity at 1.00uM; 7.0% of control activity at 10.00uM
- RIPK2 (receptor interacting serine/threonine kinase 2): 6.0% of control activity at 1.00uM; 8.0% of control activity at 10.00uM
- EPHB1 (EPH receptor B1): 5.0% of control activity at 10.00uM
- YES1 (YES proto-oncogene 1, Src family tyrosine kinase): 11.0% of control activity at 0.10uM; 15.0% of control activity at 10.00uM
- EPHB3 (EPH receptor B3): 8.0% of control activity at 1.00uM; 5.0% of control activity at 10.00uM
- BTK (Bruton tyrosine kinase): 9.0% of control activity at 0.10uM; 14.0% of control activity at 10.00uM
- EPHB4 (EPH receptor B4): 8.0% of control activity at 1.00uM; 6.0% of control activity at 10.00uM

Compound: PP2
